Organism: Homo sapiens
Source: Enrichr library BioPlex 2017
Set type: proteins that physically interact with the named protein or belong to its complex
Resource: http://bioplex.hms.harvard.edu/

Genes (32):
- ADRM1 (ADRM1 26S proteasome ubiquitin receptor)
- CCDC74B (coiled-coil domain containing 74B)
- CCDC92 (coiled-coil domain containing 92)
- EIF3C (eukaryotic translation initiation factor 3 subunit C)
- EIF3E (eukaryotic translation initiation factor 3 subunit E)
- EIF3H (eukaryotic translation initiation factor 3 subunit H)
- EIF3L (eukaryotic translation initiation factor 3 subunit L)
- EIF3M (eukaryotic translation initiation factor 3 subunit M)
- KDELR1 (KDEL endoplasmic reticulum protein retention receptor 1)
- PSMB3 (proteasome 20S subunit beta 3)
- PSMB9 (proteasome 20S subunit beta 9)
- PSMC1 (proteasome 26S subunit, ATPase 1)
- PSMC2 (proteasome 26S subunit, ATPase 2)
- PSMC3 (proteasome 26S subunit, ATPase 3)
- PSMC4 (proteasome 26S subunit, ATPase 4)
- PSMC5 (proteasome 26S subunit, ATPase 5)
- PSMC6 (proteasome 26S subunit, ATPase 6)
- PSMD1 (proteasome 26S subunit, non-ATPase 1)
- PSMD10 (proteasome 26S subunit, non-ATPase 10)
- PSMD11 (proteasome 26S subunit, non-ATPase 11)
- PSMD13 (proteasome 26S subunit, non-ATPase 13)
- PSMD14 (proteasome 26S subunit, non-ATPase 14)
- PSMD2 (proteasome 26S subunit ubiquitin receptor, non-ATPase 2)
- PSMD3 (proteasome 26S subunit, non-ATPase 3)
- PSMD4 (proteasome 26S subunit ubiquitin receptor, non-ATPase 4)
- PSMD5 (proteasome 26S subunit, non-ATPase 5)
- PSMD6 (proteasome 26S subunit, non-ATPase 6)
- PSMD7 (proteasome 26S subunit, non-ATPase 7)
- PSMD8 (proteasome 26S subunit, non-ATPase 8)
- STKLD1 (serine/threonine kinase like domain containing 1)
- TRIM11 (tripartite motif containing 11)
- UCHL5 (ubiquitin C-terminal hydrolase L5)

Gene list: PSMD12
